# IMMATURE FRACTION OF RETICULOCYTES

Organism: Homo sapiens
Source: Enrichr library GWAS Catalog 2025
Set type: genes mapped to variants associated with a trait
Resource: https://www.ebi.ac.uk/gwas

Genes (275):
AANAT, ABCB6, ACTN4, ADH1B, AFDN, AFF3, AK5, AKAP13, ALOX5, ANGPT1, ANK1, ANKRD55, ANP32B, AP1B1, AP2B1, APBB1IP, APOC1, APOE, ARHGAP21, ARHGAP42, ARHGEF15, ARID3A, ARK2N, ASCC2, ASXL2,
ATAD2B, ATP2B4, ATXN1, ATXN2, AZIN1, BAZ1A, BCL11A, BCL2L11, BLVRB, BMP2K, BNIP3L, BRD3, BRD4, BSN, BTG2, BZW2, CA3, CALM3, CAV1, CBFA2T3, CCBE1, CCDC124, CCDC91, CD226, CD2AP,
CDH1, CELF1, CHEK2, CHURC1-FNTB, CORO1C, CTDSP1, CTIF, CUL4A, DDX39A, DENND2B, DIPK1A, DLEU7, DNAJA3, DNAJC5, DNASE2, DNMT1, DYNLL1, ECPAS, EIF2B5, EIF4A3, EIF6, EML6, EPRS1, ERAL1, FAT1,
FBXL20, FBXO34, FERMT3, FLNA, FLNB, FNDC3B, FNTB, FOXO3, FUCA1, GARIN2, GCKR, GFI1B, GLRX, GLS, GMPR, GNRH1, GPALPP1, HBM, HBS1L, HDGFL2, HECTD4, HK1, HLA-A, HMGCL, HNRNPAB,
HOOK2, IFRD2, IKZF1, INPP5D, IRS1, ITGA1, ITGA4, JAG1, JMJD1C, KANK2, KCNJ12, KDM6B, KEL, KLF16, KLHL10, KLHL11, KREMEN1, L3MBTL3, LETM2, LHFPL5, LIMS1, LRCH1, LTN1, MACO1, MACROD1,
MAP3K5, MAPT, MARCHF3, MARCHF8, MARK4, MAST1, MAX, MED12, MED16, METAP2, MFSD2B, MICAL2, MIDEAS, MKRN1, MLXIPL, MNMIP1, MYO1D, MYOZ2, NATD1, NCOA7, NDOR1, NFKB1, NOL4L, NT5C2, NUDT14,
NUDT4, ODAD4, OSM, OSMR, OXSR1, PACS1, PAIP2, PALM2AKAP2, PAQR3, PCBD1, PDCD5, PDGFC, PELO, PFAS, PFKM, PGS1, PIEZO1, PKLR, PLEK2, PLEKHA4, PLPP3, PNKD, PPIF, PPP1R15A, PRDM16,
PRKAA1, PRTFDC1, PSMB5, PTDSS2, PTPRA, PXMP2, R3HDM4, RAB11B, RAD51B, RAD52, RAP1GAP, RASA2, RBM38, RBM6, RCL1, RCOR1, RGL1, RHOF, RICTOR, RIMKLB, RIOK3, RIT1, RMND5A, RND3, RNPEPL1,
RORB, RREB1, S1PR2, S1PR4, SBF2, SBNO2, SCD5, SEM1, SGPL1, SH2B3, SLC12A2, SLC14A1, SLC22A16, SLC22A4, SLC22A5, SLC23A1, SLC25A20, SLC2A1, SLC30A10, SLC38A3, SLC44A2, SLC45A4, SLC48A1, SLC4A1, SLC4A11,
SLFN14, SMIM1, SMOX, SPECC1, SPHK1, SPHK2, SPIRE2, SPPL3, SPTA1, ST6GAL1, STRN, STX7, STXBP6, TESK2, TFR2, TFRC, THADA, THRB, TLN2, TMC6, TMCC2, TMEM120B, TMPRSS6, TNRC6B, TNS1,
TNS3, TPM2, TPX2, TRIAP1, TRIM10, TRIM40, TRIM58, TRPS1, TSPAN15, TUT7, U2SURP, UBE2R2, UBXN2A, UQCR10, USP10, USP34, USP48, VEGFA, WIPI1, WIPI2, ZC3H4, ZC3HAV1L, ZEB2, ZFAND6, ZFP36L2
